Phenotype: decreased protein localization to nucleoplasm during cellular response to hydrogen peroxide
Species: Schizosaccharomyces pombe
Database: PomBase single-locus phenotype annotations
Description: A cell phenotype observed in the vegetative growth phase of the life cycle in which the localization of a protein to the nucleoplasm is decreased during a cellular response to hydrogen peroxide.
Identifier: FYPO:0002535
Synonyms: decreased protein localisation to nucleoplasm during cellular response to hydrogen peroxide; decreased protein localization to nucleoplasm during cellular response to H2O2; decreased protein localization to nucleoplasm during cellular response to hydrogen peroxide during vegetative growth; reduced protein localization to nucleoplasm during cellular response to hydrogen peroxide
Parent terms: is a decreased protein localization to nucleoplasm; is a abnormal protein localization to nucleoplasm during cellular response to hydrogen peroxide

Genes whose perturbation gives this phenotype (2):
- clp1 (Cdc14 family protein phosphatase Clp1): clp1-3A (amino_acid_mutation, Not assayed or wild type, microscopy) PMID:22918952; clp1-6A-b (amino_acid_mutation, Not assayed or wild type, microscopy) PMID:22918952
- rad3 (ATR checkpoint kinase Rad3): rad3delta (deletion, microscopy) PMID:22918952
